developmental and epileptic encephalopathy 120
Drosophila melanogaster, Alliance of Genome Resources disease annotations

A developmental and epileptic encephalopathy that is characterized by severe infantile epilepsy, developmental delay, and intellectual disability and that has material basis in heterozygous mutation in the BAIAP2 gene on chromosome 17q25.

Identifier: DOID:0051089
Synonyms: DEE120
Parent terms: is a autosomal dominant disease; is a developmental and epileptic encephalopathy
Evidence codes: IEA electronic annotation

Associated genes (1):
- IRSp53 (Insulin receptor substrate 53 kDa): implicated via orthology, IEA based on BAIAP2 (Hsa)
